Transcription factor: PRDM1 (PR/SET domain 1)
Species: Homo sapiens
Database: ChEA3 tissue library, urinary
Content: genes co-expressed with the factor in samples of this tissue

Co-expressed genes (300):
HIVEP2, NFKB1, SLAMF1, CPA3, EVI2B, LCP2, ADCYAP1, PTGS2, NFATC2, CST7, MEDAG, NR4A2, ELL2, CTSG, SLC12A6, MMP19, TNFAIP3, MAP3K8, IL1RN, FGR, IL1B, CD2, RP11-43D4.2, FCER1G, CCR5,
BCL2A1, CMA1, IL2RG, GPRC5A, DAPP1, HIVEP1, SELE, LHFPL2, ERN1, CD55, FAM180A, PLAUR, TCP11L2, STC1, TPSAB1, JAML, PIK3R5, LRRC8C, RPL7P25, INHBA, ABCA1, CLECL1, GPR84, RP11-638I2.10, ALOX5AP,
SRGN, GRAP2, SERPINB9, ETS1, NFKBIA, IL6, CYLD, CXCR6, CD53, CCL3, FYB1, RPS2P44, GEM, PILRA, LRRFIP1, CXCL16, ELF1, AC092580.2, TNFAIP6, PIK3CG, LPXN, SERTAD2, FPR3, IKZF1, MXD1,
DUOXA2, IL2RB, PITPNC1, RP11-872D17.8, FZD10, ATP5MFP6, FCMR, IRF2, RP11-314N13.10, CD247, CTSS, TIMP1, CSF3, AKAP13, RASSF5, TGFB3, BHLHE40, GS1-115G20.2, IL10RA, TIGIT, PRF1, GPR18, THAP2, PMP22, IL2RA,
ARHGAP30, CCL3L3, PTAFR, PRG4, TRBC1, PDE4B, SLA, GPR183, HMGB1P23, HK2, LAX1, RP11-792A8.3, RP11-274J7.3, ITGAX, ETV6, ARHGAP9, CLEC2D, AP000936.1, CTD-2262B20.1, SLAMF6, FEM1C, CD3G, IL10, AC004824.1, AC004824.2,
IL24, TNFSF8, PTPRE, CYTIP, CXCR4, TAGAP, TPT1P10, MTF1, AC090154.1, AOAH, AL691477.1, ADAMTS4, STX11, RP11-635N19.2, CTD-2010I16.1, TNFRSF1B, AQP9, CD8A, CTC-788C1.2, PTPRC, KDM7A, CREB3L2, P2RY10, SH3BGRL3, TPSB2,
GIMAP5, ZSWIM6, MTND5P2, MAX, CD3E, GNLY, KLRK1, CCL20, KMT2E, NKG7, KLRB1, MAMLD1, CD84, WIPF1, SELPLG, RP11-162A23.5, TNIP3, RP11-391L3.5, IL16, PLEK, CTSW, SNX20, CSF2RB, HLA-DPA1, LAPTM5,
PAG1, CTC-287O8.1, LCP1, HDC, GZMB, MS4A7, SCML4, GPR171, KLF3, NDUFA5P2, TRBC2, ATXN7, TRAF3IP3, RAB7A, ITK, TICAM1, RP11-1060J15.3, PPTC7, LIPN, IL7R, PRKCH, CTA-276O3.4, TRAT1, PYHIN1, PRDM2,
ADAMTS9, HCLS1, BDKRB1, RHOH, MYO1G, ITGAL, MTCO1P11, OR7E115P, GPR68, NKX3-1, IL1R1, RP11-277P12.6, RP11-589M4.4, RP11-382A20.1, GBP5, RP11-515C16.1, AC024060.1, RUNX3, CCL4, RNF39, CEACAM1, IL15RA, CNST, FNBP1, SH2D1A,
CBLB, FA2H, SNX9, STAT5A, RGS2, BTN3A1, RP11-487I5.4, EVI2A, CTD-2562G15.2, TUT7, MTRNR2L6, CD4, BTK, GZMK, CD300A, OR5B21, ABI1, CD3D, INPP5D, PATL1, CCL4L2, C3AR1, CMAHP, RGS17P1, AC092580.1,
FICD, PNRC1, RNASE6, TPSD1, CD96, HLA-DRA, CXCR3, EOMES, GALNT5, AMPD3, MPZL3, CTLA4, TRAV12-1, CSGALNACT2, JMJD1C, RCSD1, MRPL53P1, HLA-DPB1, RAB8B, IGLC1, EBAG9P1, ARID5B, TYROBP, IKZF3, GCSAML,
RPL7P32, IGLJ3, ZNF394, CH25H, IPCEF1, SWAP70, BCL11B, CCSER2, CD69, SMAP2, RP11-40C6.2, RPL36AP33, TRAC, PPP3CC, RPS12P27, BCL2L11, CARD6, CACYBPP1, RP11-428I12.1, GZMA, FBXO34, CTD-2370N5.3, CLEC9A, XCL1, KLF3P1
